Kinase: ERBB3 (erb-b2 receptor tyrosine kinase 3)
Organism: Homo sapiens
Source: KEA3, HIPPIE library
Content: binding partners from HIPPIE

Interacting proteins (204):
ACTB, POTEE, RNF41, PIK3R2, STYX, MRPS22, B3GLCT, TRAF6, KRT90P, PTPN7, HBB, RPL23, EPN1, CDH1, MRPS28, RPS27A, PLCG1, DAPP1, ZNF207, ARHGEF7, PRKACA, MET, EGR1, NCK2, MTMR10,
PTPRH, NCK1, HBE1, PLA2G2A, HSPA5, ACTG2, TUBA1B, HNRNPH3, DNAJA1, SLC25A6, ANXA2, SRPK2, ABL1, PTPN6, IL6ST, AKT1, PPM1F, PPM1B, ACTBL2, CRKL, GRB7, ODF2L, CBLB, MRPS26, SHC1,
MRPS23, PPM1A, VAV2, KRAS, DAB1, TUFM, HLA-B, HNRNPA2B1, EYA4, ACTA1, GFAP, POTEF, SH2B3, PDF, MRPS34, HBG2, JAK2, HSPA8, TXK, MRPS27, PPM1M, FER, SHC2, ITGB4, HNRNPAB,
UQCR10, DUSP18, ERBB4, PTPRR, DUSP29, TPTE, TUBB8, SH2D1A, EIF1AX, DUSP21, PTK6, PHLDA1, AGTR2, MASP1, SOS1, MRPS25, EGFR, DPPA4, SSR1, MTMR8, MTMR6, FLNA, NEDD4L, TUBA4A, MTMR1,
ABL2, PIK3CG, VAV1, LRIG1, CDK5, EPN2, HBG1, SHC3, PTPN12, PTGES3, DNAJB11, PTEN, TNS4, JAK3, PPM1K, UQCRH, ZAP70, FLYWCH1, PIK3R1, SH3GL3, AP1M2, S100A10, TNS2, CDC37, FGFR1,
CRK, ATP5F1A, CSPG5, PIK3CA, PTK2B, MRPS17, PTPN20, HNRNPH2, HCK, ITK, MAP2K1, MTMR2, RGS4, PTPN11, NRG2, VAV3, ILKAP, ACTG1, PIK3R3, RPN1, MRPS14, CDC25C, ERBB3, C1QBP, SH3GL1,
PLCG2, MUC1, WWP1, DUSP19, SH3GLB1, PIK3CD, NRG1, GRB2, SH3GLB2, SYK, SMURF2, HSP90AB1, CHN2, CSK, RASA4, ACTC1, PCGF1, PTK2, YBEY, SRC, ITCH, RIN1, MTMR9, LGALS3BP, RPS27,
SLC31A1, NEDD4, L1CAM, PTCD3, TNS3, HSP90AA1, BCAR3, HNRNPF, HGS, CD82, ERBB2, RPS27L, AIFM1, ROR1, HBD, RASA1, SLC25A5, NANOG, CBL, PON2, MDM2, EGF, PTPDC1, NDRG1, PA2G4,
LRPPRC, HDAC6, RAE1, PIK3CB
